Organism: Gallus gallus
Source: miRDB v6.0
Method: targets predicted by MirTarget, scored from 50 to 100; a score above 80 is most likely real

Predicted targets, score 80 to 90 (34):
AGR2, ANP32E, CADPS, CEP152, CEP162, CHL1, FAM76B, FGL1A, FHOD3, FUT9, GAB2, GFPT1, HDGF, KBTBD3, MANEA, MAP2, MOB3B, NCKAP1, NFATC3, NKAIN3, P2RY14, PHF14, PLA2G6, PPP6R3, QNG1,
RAD21, RAP1B, SLC1A2, SSX2IP, TIMM9, U2AF1, UGDH, ZBTB42, ZNF800

Predicted targets, score 90 to 100 (8):
- CLDN20 (claudin 20)
- FAM49B (family with sequence similarity 49 member B)
- KERA (keratocan)
- LSM14A (LSM14A, mRNA processing body assembly factor)
- MITF (melanocyte inducing transcription factor)
- NTNG1 (netrin G1)
- SALL1 (spalt like transcription factor 1)
- TTC1 (tetratricopeptide repeat domain 1)

Transcript models since retired from RefSeq, score 80 or more (45):
- XM_015297294
- XM_015289331
- XM_015289339
- XM_015300294
- XM_004945538
- XM_015289328
- XM_015300303
- XM_015292971
- XM_015289327
- XM_004940041
- XM_015300310
- XM_015289325
- XM_015275614
- XM_015289334
- XM_015275956
- XM_015289323
- XM_015300112
- XM_015289318
- XM_015279090
- XM_015300318
- XM_015280718
- XM_015289340
- XM_015282357
- XM_015282354
- XM_004942430
- XM_015289342
- XM_415120
- XM_015282353
- XM_015287956
- XM_015289329
- XM_015275613
- XM_004942428
- XM_015287955
- XM_015290814
- XM_015289330
- XM_004940040
- XM_015278619
- XM_015289333
- XM_004949588
- XM_015289332
- XM_015286928
- XM_015289319
- XM_015289322
- XM_015297295
- XM_015287932

microRNA: gga-miR-34c-3p
